3'-5' DNA helicase activity
Xenopus laevis, Gene Ontology annotations

Unwinding a DNA helix in the direction 5' to 3', driven by ATP hydrolysis.

Identifier: GO:0043138
Synonyms: 3' to 5' DNA helicase activity; ATP-dependent 3' to 5' DNA helicase activity; ATP-dependent 3'-5' DNA helicase activity
Parent terms: is a DNA helicase activity
Child terms with annotated genes: single-stranded 3'-5' DNA helicase activity (1)
Aspect: molecular function
Evidence codes: IEA electronic annotation; ISS sequence or structural similarity

Genes annotated directly (1):
- dhx9.L (DEAH-box helicase 9 L homeolog): enables, ISS

Genes annotated directly: enables, IEA (12):
ascc3.L, blm.L, blm.S, ercc3.L, fancm.L, mcm8.L, mcm9.L, recql.L, recql4.L, recql5.L, wrn.L, xrcc5.L
